GO term: positive regulation of macrophage differentiation
Species: Macaca mulatta
Database: Gene Ontology annotations
Description: Any process that activates or increases the frequency, rate or extent of macrophage differentiation.
Identifier: GO:0045651
Synonyms: up regulation of macrophage differentiation; up-regulation of macrophage differentiation; upregulation of macrophage differentiation
Parent terms: is a positive regulation of myeloid leukocyte differentiation; is a regulation of macrophage differentiation
Regulates: positively regulates macrophage differentiation
Child terms with annotated genes: positive regulation of microglia differentiation (1)
Aspect: biological process
Evidence codes: IBA biological aspect of ancestor; IEA electronic annotation

Genes annotated directly (2):
- IL34 (interleukin 34): involved in, IEA; IBA
- CSF1 (colony stimulating factor 1): involved in, IBA; IEA

Genes annotated directly: involved in, IEA (6):
- RIPK1 (receptor interacting serine/threonine kinase 1)
- CASP8 (caspase 8)
- PF4 (platelet factor 4)
- HCLS1 (hematopoietic cell-specific Lyn substrate 1)
- HSF1 (heat shock transcription factor 1)
- FADD (Fas associated via death domain)

Further genes annotated to more specific terms (1):
TGFB1
